kir
Homo sapiens, Harmonizome dataset GeneRIF Biological Term Annotations

Set type: biological term
Association: gene-biological term associations from literature-supported statements describing functions of genes
Measurement: association by literature curation

Genes (33):
ABCC8, CYP4Z1, EGFR, HLA-A, HLA-B, HLA-C, HLA-DRB1, KCNJ10, KCNJ11, KCNJ14, KCNJ18, KCNJ2, KCNJ5, KIR2DL1, KIR2DL2, KIR2DL3, KIR2DL4, KIR2DS1, KIR2DS2, KIR2DS4, KIR2DS5, KIR3DL1, KIR3DL2, KIR3DS1, KISS1,
KLRC1, KLRC2, LILRB1, MYC, RDH10, SLC11A1, SOD1, TYROBP
